methylglyoxal catabolic process
Macaca mulatta, Gene Ontology annotations

The chemical reactions and pathways resulting in the breakdown of methylglyoxal, CH3-CO-CHO, the aldehyde of pyruvic acid.

Identifier: GO:0051596
Synonyms: methylglyoxal breakdown; methylglyoxal catabolism; methylglyoxal degradation
Parent terms: is a methylglyoxal metabolic process; is a ketone catabolic process; is a aldehyde catabolic process; is a cellular detoxification of methylglyoxal
Aspect: biological process
Evidence codes: IBA biological aspect of ancestor; IEA electronic annotation

Genes annotated directly (5):
- HAGHL (hydroxyacylglutathione hydrolase like): involved in, IEA
- GATD1 (glutamine amidotransferase class 1 domain containing 1): involved in, IBA
- PNKD (PNKD metallo-beta-lactamase domain containing): involved in, IEA
- HAGH (hydroxyacylglutathione hydrolase): involved in, IEA
- PARK7 (Parkinsonism associated deglycase): involved in, IBA
